GO term: L-asparagine transmembrane transporter activity
Species: Candidozyma auris
Database: Gene Ontology annotations
Description: Enables the transfer of L-asparagine from one side of a membrane to the other. L-asparagine is the L-enantiomer of alpha-aminosuccinamic acid.
Identifier: GO:0015182
Parent terms: is a neutral L-amino acid transmembrane transporter activity; is a L-amino acid transmembrane transporter activity
Aspect: molecular function
Evidence codes: IEA electronic annotation

Genes annotated directly (1):
- B9J08_002274: enables, IEA
